Organism: Homo sapiens
Source: Enrichr library Rummagene signatures
Set type: gene sets mined from supplementary tables of open-access papers
Resource: https://rummagene.com/

Labelled up (45):
- ANGEL2 (angel homolog 2)
- ATF4 (activating transcription factor 4)
- BAD (BCL2 associated agonist of cell death)
- BAX (BCL2 associated X, apoptosis regulator)
- BCL2L2 (BCL2 like 2)
- BSCL2 (BSCL2 lipid droplet biogenesis associated, seipin)
- CHTF8 (chromosome transmission fidelity factor 8)
- CITED2 (Cbp/p300 interacting transactivator with ED-rich tail 2)
- COPE (coat protein complex I subunit epsilon)
- COX8A (cytochrome c oxidase subunit 8A)
- CYRIA (CYFIP related Rac1 interactor A)
- DERPC (DERPC proline and glycine rich nuclear protein)
- DPM3 (dolichyl-phosphate mannosyltransferase subunit 3, regulatory)
- FTL (ferritin light chain)
- HKDC1 (hexokinase domain containing 1)
- HSPA1A (heat shock protein family A (Hsp70) member 1A)
- ISOC2 (isochorismatase domain containing 2)
- KDM1B (lysine demethylase 1B)
- LGALS1 (galectin 1)
- LSM10 (LSM10, U7 small nuclear RNA associated)
- MAPRE2 (microtubule associated protein RP/EB family member 2)
- METTL26 (methyltransferase like 26)
- MPST (mercaptopyruvate sulfurtransferase)
- MZT2A (mitotic spindle organizing protein 2A)
- MZT2B (mitotic spindle organizing protein 2B)
- NAXE (NAD(P)HX epimerase)
- NDUFA3 (NADH:ubiquinone oxidoreductase subunit A3)
- PHGDH (phosphoglycerate dehydrogenase)
- PHLDA3 (pleckstrin homology like domain family A member 3)
- PHPT1 (phosphohistidine phosphatase 1)
- PHTF1 (putative homeodomain transcription factor 1)
- POLD4 (DNA polymerase delta 4, accessory subunit)
- POLR2L (RNA polymerase II, I and III subunit L)
- PSMC4 (proteasome 26S subunit, ATPase 4)
- PTMS (parathymosin)
- RAB13 (RAB13, member RAS oncogene family)
- RBFA (ribosome binding factor A)
- RPL13A (ribosomal protein L13a)
- RPS19BP1 (ribosomal protein S19 binding protein 1)
- RTL8A (retrotransposon Gag like 8A)
- RTL8B (retrotransposon Gag like 8B)
- RTL8C (retrotransposon Gag like 8C)
- TNFSF9 (TNF superfamily member 9)
- TROAP (trophinin associated protein)
- ZNF358 (zinc finger protein 358)

Set: PMC4102598-ppat.1004274.s014.xlsx-Up- Or Down-regulated Gene IDs-Unnamed 15
Study: PMC4102598
